motility
Homo sapiens, Harmonizome dataset Phosphosite Textmining Biological Term Annotations

Set type: biological term
Association: protein-biological term associations by occurrence of biological term in abstracts of publications describing phosphosite on protein
Measurement: association by text-mining

Genes (218):
VIL1 FOSL1 BCAR1 EPHA4 TIAM1 LCK DAB1 LGALS3 PTPN12 CDKN1B ILK GIT2 ABI1 RPS6KA1 FLNA DGKA CDK16 IGF1R CIB1 CTNND2 TRIP6 ITGB5 FYN FGD1 CTNNB1
VAV3 CDH1 AQP9 SKAP2 AKT1 ARPC1B MYL12B NME1 PRKCD ARHGEF2 PPP1R2B PEAK1 PIP5K1C BAD PRKAA2 ENPP2 TJP1 DAB2 CAMK2A PLAU DOK2 RABEP1 LIMK2 CTNND1 SERPINF1
CSF1R SKI MAPK8IP1 GSK3B TLR5 RAPH1 LAT RDX VCL PDGFRA PAK2 MYL9 BAIAP2L1 NREP RPS6KB1 CTTN CHGA CUX1 PRKD1 LRATD1 PXN PTK2 MAPK14 ARHGAP22 L1CAM
NEDD9 RHOT2 LIMK1 GIT1 H3C1 FCGR2A SPN RHOT1 MYD88 EGFR CALD1 PPP1R2 VASP APBB1 RIN1 PTEN NOS2 RELA PALLD MAPK8 MAPRE3 SRC ANXA2 CFL1 TLR4
MET VIM CNN3 NF2 NFKBIA ADD1 FSCN1 CORO1B SNAI1 LPP DRD2 CASP8 CDK1 CCDC88A FER INSR FOXO1 EPHA5 PTK2B EPHB1 CREB1 TAGLN2 PAK1 LCP1 CAPN2
GPI MSN VAV1 KRT18 PRKCE WASL RAC1 TUBA1C ERBB3 WASF2 CASP7 RRAS CD44 LTB4R2 ITGB1 ITGB3 DOK1 SHC1 RET ENAH PLCG1 GCSAM CHUK GAB2 STMN1
ERBB2 PRKACA LASP1 COL17A1 ARHGAP42 OSTF1 EZR GSK3A CSPG4 SH2B1 PVR CXCR4 TNNI3 ARHGAP12 IGF2BP1 EIF4EBP1 MAP2K1 TWIST1 JUN DPYSL2 EPHA2 CDCP1 MTOR MEGF10 RUFY1
PRKCA STAT3 SSH1 LIMA1 BIK SH3PXD2A PDGFRB TGM2 TSC2 GSN MYO6 KRT8 STAT5A PRKCZ KIF2C DOCK1 ARAP3 HDAC4 GAB1 TGFB1I1 DLC1 SNTB2 EPHA3 PPP1R12A SMAD2
LRRK1 HCLS1 CRK DCD ALDOC PAK4 PECAM1 MAPK1 PLD2 ESR1 MYH9 JAK2 DBNL MAPK3 PARVA MYBPC3 MARCKS HAS2
